Gene list: Ergocalciferol
Species: Homo sapiens
Database: Harmonizome dataset HMDB Metabolites of Enzymes
Link: http://www.hmdb.ca/metabolites/HMDB00900
Set type: metabolite
Association: protein-metabolite associations by manual literature curation
Measurement: association by literature curation

Genes (9):
CMPK2, CYP24A1, CYP27A1, CYP27B1, CYP2R1, CYP3A4, NT5C3A, NT5C3B, VDR
